Organism: Homo sapiens
Source: Enrichr library GO Biological Process 2026
Set type: genes annotated to a Gene Ontology biological process
Resource: http://www.geneontology.org/

Genes (9):
BBS2, BBS4, CTNNA2, MKKS, PAFAH1B1, PAX2, SHANK3, SPEF2, VPS51

Gene set: Brain Morphogenesis (GO:0048854)
